Compounds and their targets, Probes & Drugs
Organism: Homo sapiens
Each line gives the genes, then the name.

OPRD1 (cellular pActivity 8.03); OPRM1 (cellular pActivity 9.8); OPRK1 (cellular pActivity 10.12) -> MCL-139
OPRD1 (cellular pActivity 8.27); OPRM1 (cellular pActivity 10.1); OPRK1 (cellular pActivity 10.33) -> PD179382
OPRD1 (cellular pActivity 8.3); OPRM1 (cellular pActivity 9.06); OPRK1 (cellular pActivity 7.59) -> PD093303
OPRD1 (inhibitor; biochemical pActivity 5.24; cellular pActivity 5.32); OPRM1 (inhibitor; biochemical pActivity 5.54; cellular pActivity 5.61); OPRK1 (agonist, inhibitor; biochemical pActivity 8.25; cellular pActivity 8.55) -> SALVINORIN A
OPRD1 (inverse agonist; biochemical pActivity 7.4) -> ICI 174864
OPRD1 (partial agonist, antagonist; biochemical pActivity 8.59; cellular pActivity 8.59); OPRK1 (antagonist, partial agonist; biochemical pActivity 9.64; cellular pActivity 8.48; drug target); OPRM1 (inhibitor, antagonist; biochemical pActivity 10.28; cellular pActivity 9.67; drug target) -> SAMIDORPHAN
OPRD1 (partial agonist; biochemical pActivity 8.87) -> C6-Quino
OPRD1 (partial agonist; biochemical pActivity 9.1); OPRK1 (partial agonist; biochemical pActivity 10.0); OPRM1 (partial agonist; biochemical pActivity 10.0) -> (-)-cyclazocine
OPRD1; OPRK1; OPRM1 -> PD133105
OPRD1; OPRK1; OPRM1 -> PD150422
OPRD1; OPRM1 -> PD150411
OPRK1 ->  EG 018
OPRK1 -> PD019314
OPRK1 -> PD040804
OPRK1 -> PD133137
OPRK1 -> PD133139
OPRK1 -> PD133141
OPRK1 -> PD133142
OPRK1 -> PD133143
OPRK1 -> PD133150
OPRK1 -> PD133151
OPRK1 -> PD133270
OPRK1 -> PD133271
OPRK1 -> PD133272
OPRK1 -> Noribogaine (hydrochloride)
OPRK1 -> PD150450
OPRK1 (agonist) -> CR665
OPRK1 (agonist) -> FEDOTOZINE
OPRK1 (agonist) -> APADOLINE
OPRK1 (agonist); OPRD1 (agonist); OPRM1 (antagonist) -> BUTORPHANOL
OPRK1 (agonist, inhibitor; biochemical pActivity 9.55; cellular pActivity 8.96); OPRM1 (agonist, inhibitor; biochemical pActivity 8.1; cellular pActivity 7.35); OPRD1 (agonist, inhibitor; biochemical pActivity 7.4; cellular pActivity 7.98) -> Dynorphin
OPRK1 (agonist, partial agonist; biochemical pActivity 10.5); OPRM1 (antagonist; biochemical pActivity 9.7); OPRD1 (agonist; biochemical pActivity 9.0) -> BREMAZOCINE
OPRK1 (agonist, partial agonist; biochemical pActivity 7.1); OPRD1 (agonist; biochemical pActivity 8.3); OPRM1 (agonist; biochemical pActivity 9.0) -> Beta-endorphin
OPRK1 (agonist, partial agonist; biochemical pActivity 8.75); OPRM1 (biochemical pActivity 5.86) -> U50488
OPRK1 (agonist; biochemical pActivity 7.9); OPRM1 -> β-neoendorphin
OPRK1 (agonist; biochemical pActivity 9.0) -> SPIRADOLINE
OPRK1 (agonist; biochemical pActivity 9.1) -> E2078
OPRK1 (agonist; biochemical pActivity 9.48) -> MP1104
OPRK1 (agonist; biochemical pActivity 9.8; drug target) -> difelikefalin
OPRK1 (antagonist; biochemical pActivity 4.7) -> (+)-naloxone
